# PAC10

Organism: Saccharomyces cerevisiae
Source: Enrichr library PPI Hub Proteins
Set type: proteins that physically interact with the named protein or belong to its complex
Resource: http://amp.pharm.mssm.edu/X2K

Genes (145):
AAP1, ACT1, ADE4, ADY3, AEP3, AHA1, AIM23, APD1, APL3, ARF1, ARF2, ARL1, ATG19, ATG2, BBC1, BEM2, BFA1, BNI1, BUD2, CDC48, CEX1, CFT1, CHD1, CHS3, CIN8,
COG7, COS12, CRC1, CWH41, CYS4, DCS1, DGR2, DIA2, DSF2, DST1, ECM16, ECM29, ERG3, FAS2, FES1, FIP1, GIM3, GIM4, GIM5, GSY1, GTB1, GTO1, GTT3, GUP1, HRT3,
IDP3, IMH1, IML1, IQG1, IRE1, ISW1, ISY1, IZH3, KIN2, MEC1, MRF1, MRPS35, MRPS5, MSH6, MSS2, MTR4, MUD2, MYO1, MYO4, MYO5, NOP1, NSP1, NUP133, NUP82, OM45,
ORC1, OSW1, PAC10, PCI8, PDX1, PEP5, PFD1, PFK26, PKC1, PKH3, POL30, PRP8, PTC2, PTP1, RAD5, RGC1, RGD2, RKM4, RPC34, RPF2, RPO21, RPS26B, RRT14, RSC4, RTS3,
SAP185, SAY1, SEC10, SEC28, SEC7, SEN1, SHP1, SIR4, SKG3, SKI3, SLF1, SLI1, SLX5, SMC1, SMC6, SNM1, SNT1, SNT2, SPO14, SPO74, SSA1, SSA2, SSB1, STU1, SUR2,
SWA2, TCB3, TCP1, TEA1, TFC8, TLG2, TOM1, TOR1, TRS33, TUB1, TYS1, UBC7, URA10, VID28, VPH2, VPS35, VPS60, YKE2, YRA1, YSC83
